Organism: Gallus gallus
Source: Gene Ontology annotations
Aspect: cellular component
Evidence codes: IEA electronic annotation

Genes annotated directly (1):
- LAMA5 (laminin subunit alpha 5): part of, IEA

GO term: laminin-522 trimer
A laminin complex composed of alpha5, beta2 and gamma2 polypeptide chains.
Identifier: GO:1990339
Synonyms: laminin-522; laminin-522 complex
Parent terms: is a laminin trimer
